GO term: protein targeting to vacuole
Species: Candida dubliniensis CD36
Database: Gene Ontology annotations
Description: The process of directing proteins towards the vacuole, usually using signals contained within the protein.
Identifier: GO:0006623
Synonyms: protein vacuolar targeting; protein-vacuolar targeting; protein-vacuole targeting; vacuolar protein sorting
Parent terms: is a protein targeting; is a intracellular protein transport; is a vacuolar transport; is a protein localization to vacuole; is a establishment of protein localization to vacuole
Child terms with annotated genes: cytoplasm to vacuole targeting by the NVT pathway (5)
Aspect: biological process
Evidence codes: IEA electronic annotation

Genes annotated directly (2):
- CD36_29240 (uncharacterized protein): acts upstream of or within, IEA
- VPS41 (Vps41p): acts upstream of or within, IEA

Further genes annotated to more specific terms (5):
- RSP5 (NEDD4 family E3 ubiquitin-protein ligase)
- CD36_50560 (E2 ubiquitin-conjugating protein)
- VPS27 (ESCRT-0 subunit protein)
- LKH1 (bifunctional aminopeptidase/epoxide hydrolase)
- APE2 (metallo-aminopeptidase)
